# Usp47

Organism: Mus musculus
Source: miEAA, NPInter mature

microRNAs (13):
mmu-miR-183-3p mmu-miR-1933-3p mmu-miR-1953 mmu-miR-199a-3p mmu-miR-199b-3p mmu-miR-218-2-3p mmu-miR-290a-3p mmu-miR-292a-3p mmu-miR-293-3p mmu-miR-302a-3p mmu-miR-30c-1-3p mmu-miR-466i-3p mmu-miR-690
